Organism: Drosophila melanogaster
Source: Gene Ontology annotations
Aspect: cellular component
Evidence codes: IBA biological aspect of ancestor; IDA direct assay; IEA electronic annotation; IMP mutant phenotype; ISS sequence or structural similarity

Genes annotated directly (35):
- scaRNA:PsiU2-35.45: is active in, IDA PMID:24149844 | located in, IEA
- scaRNA:MeU2-48: is active in, IDA PMID:24149844
- msk (moleskin): located in, IDA PMID:23885126
- snRNA:U2:38ABb (small nuclear RNA U2 at 38AB b): located in, IDA PMID:16533947
- scaRNA:MeU2-C41: is active in, IDA PMID:19846657
- snRNA:U2:34ABa (small nuclear RNA U2 at 34AB a): located in, IDA PMID:16533947
- scaRNA:PsiU2-38.40.42: is active in, IDA PMID:24149844 | located in, IEA
- elav (embryonic lethal abnormal vision): located in, IDA PMID:9087375
- scaRNA:MeU5-G38: located in, IDA PMID:19846657
- scaRNA:MeU4-A65: is active in, IDA PMID:19846657
- CG10909 (uncharacterized protein): is active in, IBA
- snRNA:U2:38ABa (small nuclear RNA U2 at 38AB a): located in, IDA PMID:16533947
- Gem3 (Gemin 3): located in, IDA PMID:18923150; IEA
- Fib (Fibrillarin): is active in, IBA | located in, IDA PMID:16533947; IEA
- snRNA:U2:34ABc (small nuclear RNA U2 at 34AB c): located in, IDA PMID:16533947
- scaRNA:PsiU1-6: is active in, IDA PMID:24149844 | located in, IEA
- scaRNA:MeU2-C28: is active in, IDA PMID:19846657
- SmB (Small ribonucleoprotein particle protein SmB): located in, IDA PMID:20659974; IEA
- scaRNA:MeU1b-A234: located in, IDA PMID:19230845; IEA
- WDR79 (WD repeat domain 79): is active in, IBA | located in, IDA PMID:24149844; IEA
- Smn (survival motor neuron): located in, IDA PMID:16533947; IDA PMID:17595295; IDA PMID:18791638; IDA PMID:18923150; 1 more
- scaRNA:PsiU2-55: is active in, IDA PMID:24149844 | located in, IEA
- Zpr1 (Zpr1): is active in, IBA
- scaRNA:MeU5-U42: located in, IDA PMID:19846657
- Parp1 (Poly-(ADP-ribose) polymerase 1): located in, IDA PMID:19229318; IMP PMID:31028139; IEA
- Rbfox1 (RNA-binding Fox protein 1): is active in, IDA PMID:29358748
- scaRNA:MeU5-C46: located in, IDA PMID:16533947; IDA PMID:17595295
- scaRNA:PsiU5-44: located in, IDA PMID:24149844
- snRNA:U2:34ABb (small nuclear RNA U2 at 34AB b): located in, IDA PMID:16533947
- snRNA:U2:14B (small nuclear RNA U2 at 14B): located in, IDA PMID:16533947
- Ns3 (Nucleostemin 3): located in, ISS
- scaRNA:PsiU6-40: is active in, IDA PMID:24149844 | located in, IEA
- coil (coilin): located in, IDA PMID:19158395; IDA PMID:19464282; IEA
- scaRNA:MeU2-G25: located in, IDA PMID:19846657
- Snup (Snurportin): located in, IDA PMID:23885126; IEA

Genes annotated directly: located in, IEA (4):
- Tgs1 (Trimethylguanosine synthase 1)
- Spf30 (Splicing factor 30)
- FRG1 (FSHD region gene 1)
- Tdrd3 (Tudor domain containing 3)

GO term: Cajal body
A class of nuclear body, first seen after silver staining by Ramon y Cajal in 1903, enriched in small nuclear ribonucleoproteins, and certain general RNA polymerase II transcription factors; ultrastructurally, they appear as a tangle of coiled, electron-dense threads roughly 0.5 micrometers in diameter; involved in aspects of snRNP biogenesis; the protein coilin serves as a marker for Cajal bodies. Some argue that Cajal bodies are the sites for preassembly of transcriptosomes, unitary particles involved in transcription and processing of RNA.
Identifier: GO:0015030
Synonyms: coiled body
Parent terms: is a nuclear ribonucleoprotein granule
